# ureteral smooth muscle layer interstitium

Organism: Mus musculus
Source: Alliance of Genome Resources curated wild-type expression
Aspect: anatomical structure

Genes expressed here (16):
- Casp4 (caspase 4, apoptosis-related cysteine peptidase): (TS23, RNA in situ)
- Col14a1 (collagen, type XIV, alpha 1): (TS23, RNA in situ)
- Col5a2 (collagen, type V, alpha 2): (TS23, RNA in situ)
- Lgals1 (lectin, galactose binding, soluble 1): (TS23, RNA in situ)
- Mfap4 (microfibrillar-associated protein 4): (TS23, RNA in situ)
- Myct1 (myc target 1): (TS23, RNA in situ)
- Nebl (nebulette): (TS23, RNA in situ)
- Pdlim3 (PDZ and LIM domain 3): (TS23, RNA in situ)
- Peg3 (paternally expressed 3): (TS23, RNA in situ)
- Ptch1 (patched 1): (TS27, RNA in situ)
- Sema5a (sema domain, seven thrombospondin repeats (type 1 and type 1-like), transmembrane domain (TM) and short cytoplasmic domain, (semaphorin) 5A): (TS23, RNA in situ)
- Snai2 (snail family zinc finger 2): (TS23, RNA in situ)
- Sparc (secreted acidic cysteine rich glycoprotein): (TS23, RNA in situ)
- Susd2 (sushi domain containing 2): (TS23, RNA in situ)
- Tcf21 (transcription factor 21): (TS23, RNA in situ)
- Tgfb2 (transforming growth factor, beta 2): (TS23, RNA in situ)

Identifier: EMAPA:30150
Parent terms: part of ureteral smooth muscle layer
